ZNF449 (zinc finger protein 449)
Homo sapiens, ChEA3 tissue library, fibroblast

Content: genes co-expressed with the factor in samples of this tissue

Co-expressed genes (300):
RP11-866E20.1, RP11-63E16.1, ALG1L3P, SNRPCP11, HFM1, RPL23AP80, RP11-100G15.7, CD164, DCPH1, IGDCC4, CDH12P2, RP11-49C9.2, PIGF, MORF4L2, AC254788.1, IDI1, RP11-659G9.1, RP11-707G14.8, RP11-686D22.6, ATF4P1, ATF4P2, XXBAC-BPG541D20.6, XXBAC-BCX360G3.2, XXBAC-BPG554J19.2, SRP68P2,
RAP1B, AP001331.1, OSTC, SNRPE, FABP3, PSMD10, SH3BGRL, NUCB2, CAPZA2, ARF4, RP11-146B14.1, ZFAND6, CTBS, GINM1, UBE2D1, RAB1A, MSMO1, BBS7, ARMCX1, CTD-2302E22.1, TSPAN3, GOLT1B, AP3S1, LYSMD3, UBE2D3,
RP11-646I19.1, PFN2, AC016753.1, RP11-496H1.1, PRPF39, CCNG1, TCEAL8, TMEM263, CHURC1, AC009961.5, CALM2, UFM1, TMEM230, VAMP7, EID1, GNG5, AK6, RP11-137D19.1, ZMYM5, RAB2A, SELENOF, PAIP2, RP4-682C21.2, ATP6AP2, PNPT1P1,
SRP9, KDELR3, ZNF770, SDCBP, TRAM1L1, GNG11, PYURF, CUL5, BNIP2, HNRNPA1P68, TUBBP10, ITFG1, TM9SF2, SNX3, ZNF235, RAB18, TXNL1, ARMCX3, CNBP, SNRPCP1, PIBF1, CTD-2619J13.1, GS1-164F24.1, TIGAR, MSANTD4,
ERLEC1, PPA1, SPAG16, ZFP64P1, TMEM167A, HNRNPH2, HMGCS1, LRIF1, RWDD4, GTF3C6, ELMOD2, PTMAP6, PPIAP27, RP11-113D6.10, CTD-2210A23.1, RAB6A, SHOC2, TOB2P1, SC5D, RP11-1174L13.2, P4HA1, JKAMP, TGDS, HSPA13, NAALAD2,
ZBTB1, TMEM117, DECR1, COPB1, ORMDL1, RP11-727F15.14, TRIP11, UBLCP1, PPP2R3C, DSTN, CTD-2021K4.1, EIF1B, CLDND1, ADAM10, LYPLAL1, TMEM126B, BTN3A1, HBP1, SSR1, GUCA1A, DPY30, ASF1A, RWDD3, ZFAND1, SDAD1,
ECHDC1, UBE2Q2, SARAF, SKP1, BLOC1S2, NLRP3P1, KBTBD2, DNAAF2, MRPS35, ALG6, SNAP23, PSMD14, SMG1P5, RNF2, SBDS, CCDC90B, LRRIQ3, MEF2B, NDUFAF4, ARPC5, MED21, PIGB, ISCU, ABHD13, ANAPC10P1,
RPL31P7, CNOT8, KIT, UBE2E3, METTL5, PRDX3, WTAP, SMN2, SERP1, VBP1, DEUP1, EMC2, RP11-114M5.3, TFPI, GDAP1L1, KRT10, CDKL3, APOH, WASHC3, IGBP1P4, ANAPC13, DENR, ESD, KIAA1586, HIBCH,
KRCC1, LYSET, CMC1, SEM1P1, RPS4Y2, ZNF57, C18orf32, MRPS10, PPP1R2, TCP11, SUCLA2, STAM2, PRDX4, COMMD3, NCK1, DUTP1, SEPTIN7, C11orf21, HEXB, TENT2, TAF9, CD46, AK6P1, MTERF3, ZCCHC7,
GPX8, CMPK1, VPS26A, RP11-6B19.3, CYP2D7, UBXN2B, UNC50, PIGFP1, TMED2, SCFD1, BCAT1, PTGES3, SCOC, PPIL4, RPF1, SRP19, YWHAQ, RP5-1119A7.11, ATP6V1D, DHX29, TMEM9B, STYX, BZW1, SPATA7, DNAH8,
PAX9, LAMP2, PDCD5, MEAF6, TP53INP1, SLC30A5, LAPTM4A, LYSMD1, RNF14, GNAI1, RARS1, MARK3P1, COPS2, NAPSA, EXTL2, ICE2, NIPSNAP3A, C5orf22, ZCRB1, NRADDP, RNF13, TSEN15, NDUFB3, RPL38P4, CALU,
SFT2D1, SEPTIN2, PPP1R3C, TCEAL9, EIF3M, PAIP1, PRPSAP2, FAS, LUZP6, ERCC8, LYRM1, GPR15, PPP2R5C, DCUN1D5, TRIQK, C3orf38, RP11-460G11.2, RP11-1149M3.2, VN1R46P, ADAM32, RP11-1148O4.1, SRP14, MMADHC, DNAJB9, NCOA4
